Compound: spiperone
Species: Homo sapiens
Database: DrugCentral

Targets (24):
- ADRA1A (adrenoceptor alpha 1A): pKi 8.1; gpcr
- ADRA1B (adrenoceptor alpha 1B): antagonist; pKi 9.2; gpcr
- ADRA1D (adrenoceptor alpha 1D): antagonist; pKi 8.1; gpcr
- DRD1 (dopamine receptor D1): pKi 6.49; gpcr
- DRD2 (dopamine receptor D2): antagonist; mechanism of action; pKi 10.22; gpcr
- DRD3 (dopamine receptor D3): pKi 9.92; gpcr
- DRD4 (dopamine receptor D4): pKi 9.7; gpcr
- DRD5 (dopamine receptor D5): antagonist; pKi 5.3; gpcr
- HLA-A (major histocompatibility complex, class I, A): pKd 5.6; unclassified
- HRH1 (histamine receptor H1): pKi 6.322; gpcr
- HTR1A (5-hydroxytryptamine receptor 1A): pKd 7.4; gpcr
- HTR1D (5-hydroxytryptamine receptor 1D): antagonist; pKi 6; gpcr
- HTR1E (5-hydroxytryptamine receptor 1E): pKi 5.297; gpcr
- HTR1F (5-hydroxytryptamine receptor 1F): pKi 8.4; gpcr
- HTR2A (5-hydroxytryptamine receptor 2A): antagonist; mechanism of action; pKi 8.65; gpcr
- HTR2B (5-hydroxytryptamine receptor 2B): antagonist; pKi 6.5; gpcr
- HTR2C (5-hydroxytryptamine receptor 2C): pKi 5.94; gpcr
- HTR5A (5-hydroxytryptamine receptor 5A): pKi 4.2; gpcr
- HTR6 (5-hydroxytryptamine receptor 6): pKi 5.8; gpcr
- HTR7 (5-hydroxytryptamine receptor 7): pKi 6.96; gpcr
- SCN1A (sodium voltage-gated channel alpha subunit 1): pIC50 6.22; ion channel
- SCN2A (sodium voltage-gated channel alpha subunit 2): pIC50 6.22; ion channel
- SCN3A (sodium voltage-gated channel alpha subunit 3): pIC50 6.22; ion channel
- SIGMAR1 (sigma receptor chaperone 1): pIC50 6.02; membrane receptor
